Structure: superior cerebellar peduncle
Species: Mus musculus
Database: Alliance of Genome Resources curated wild-type expression
Identifier: EMAPA:36899
Parent terms: is a cerebellar peduncle
Aspect: anatomical structure

Genes expressed here (2):
- Mbp (myelin basic protein): (TS28, immunohistochemistry) PMID:30695685
- Id4 (inhibitor of DNA binding 4): (TS20, RNA in situ) PMID:7547505
